Organism: Gallus gallus
Source: Gene Ontology annotations
Aspect: biological process
Evidence codes: IEA electronic annotation; ISS sequence or structural similarity

Genes annotated directly (4):
- TGFB2 (transforming growth factor beta 2): involved in, IEA; ISS
- TH (tyrosine hydroxylase): involved in, IEA
- DDC (dopa decarboxylase): involved in, IEA
- GCH1 (GTP cyclohydrolase 1): involved in, IEA

Further genes annotated to more specific terms (1):
- THL (tyrosine hydroxylase)

GO term: dopamine biosynthetic process
The chemical reactions and pathways resulting in the formation of dopamine, a catecholamine neurotransmitter and a metabolic precursor of noradrenaline and adrenaline.
Identifier: GO:0042416
Synonyms: dopamine anabolism; dopamine biosynthesis; dopamine formation; dopamine synthesis
Parent terms: is a dopamine metabolic process; is a catecholamine biosynthetic process
Child terms with annotated genes: dopamine biosynthetic process from tyrosine (2)
